Organism: Bos taurus
Source: Gene Ontology annotations
Aspect: biological process
Evidence codes: IBA biological aspect of ancestor; IEA electronic annotation; ISS sequence or structural similarity

Genes annotated directly (3):
- NABP1 (nucleic acid binding protein 1): involved in, IBA
- NABP2 (nucleic acid binding protein 2): involved in, ISS; IBA
- BRCA1 (BRCA1 DNA repair associated): involved in, IBA

Genes annotated directly: involved in, IEA (6):
ATR, CDK5RAP3, CHEK1, ETAA1, INIP, INTS3

Further genes annotated to more specific terms (25):
RINT1, TAOK2, TOPBP1, DTL, FOXN3, ABRAXAS1, UIMC1, BABAM1, FZR1, BRCC3, NOP53, MRNIP, BLM, TAOK1, TICRR, CDK1, TRIM39, NAE1, CDKN1A, BABAM2, PLK1, TAOK3, CLSPN, DONSON, NBN

GO term: mitotic G2/M transition checkpoint
A cell cycle checkpoint that detects and negatively regulates progression from G2 to M phase as part of a mitotic cell cycle.
Identifier: GO:0044818
Parent terms: is a mitotic cell cycle checkpoint signaling; is a negative regulation of G2/M transition of mitotic cell cycle
Child terms with annotated genes: mitotic G2 DNA damage checkpoint signaling (27); mitotic DNA replication checkpoint signaling (5)
